polyamine:proton antiporter activity
Canis lupus familiaris, Gene Ontology annotations

Enables the transfer of a solute or solutes from one side of a membrane to the other according to the reaction: H+(out) + polyamine(in) = H+(in) + polyamine(out).

Identifier: GO:0015312
Synonyms: polyamine:hydrogen antiporter activity
Parent terms: is a proton transmembrane transporter activity; is a polyamine transmembrane transporter activity; is a antiporter activity
Aspect: molecular function
Evidence codes: IEA electronic annotation

Genes annotated directly (1):
- SLC18B1 (solute carrier family 18 member B1): enables, IEA
